Organism: Homo sapiens
Source: Harmonizome dataset HMDB Metabolites of Enzymes
Set type: metabolite
Association: protein-metabolite associations by manual literature curation
Measurement: association by literature curation

Genes (34):
- APOA1 (apolipoprotein A1)
- APOA4 (apolipoprotein A4)
- APOA5 (apolipoprotein A5)
- APOB (apolipoprotein B)
- APOC3 (apolipoprotein C3)
- APOE (apolipoprotein E)
- CD36 (CD36 molecule (CD36 blood group))
- CEL (carboxyl ester lipase)
- CES1 (carboxylesterase 1)
- CETP (cholesteryl ester transfer protein)
- CPT1A (carnitine palmitoyltransferase 1A)
- CPT1B (carnitine palmitoyltransferase 1B)
- CPT2 (carnitine palmitoyltransferase 2)
- DGAT1 (diacylglycerol O-acyltransferase 1)
- DGAT2 (diacylglycerol O-acyltransferase 2)
- LIPA (lipase A, lysosomal acid type)
- LIPC (lipase C, hepatic type)
- LIPE (lipase E, hormone sensitive type)
- LIPF (lipase F, gastric type)
- LIPG (lipase G, endothelial type)
- LPL (lipoprotein lipase)
- MGLL (monoglyceride lipase)
- MOGAT1 (monoacylglycerol O-acyltransferase 1)
- MOGAT2 (monoacylglycerol O-acyltransferase 2)
- MOGAT3 (monoacylglycerol O-acyltransferase 3)
- MTTP (microsomal triglyceride transfer protein)
- P4HB (prolyl 4-hydroxylase subunit beta)
- PLB1 (phospholipase B1)
- PNLIP (pancreatic lipase)
- PNLIPRP1 (pancreatic lipase related protein 1)
- PNLIPRP2 (pancreatic lipase related protein 2 (gene/pseudogene))
- PNPLA3 (patatin like domain 3, 1-acylglycerol-3-phosphate O-acyltransferase)
- PNPLA4 (patatin like domain 4, phospholipase and triacylglycerol lipase)
- SLC27A1 (solute carrier family 27 member 1)

Gene set: TG(20:1(11Z)/20:3n6/18:3(9Z,12Z,15Z))
Link: http://www.hmdb.ca/metabolites/HMDB50654
